ATP-binding cassette (ABC) transporter complex
Escherichia coli K-12, Gene Ontology annotations

A complex for the transport of metabolites into and out of the cell, typically comprised of four domains; two membrane-associated domains and two ATP-binding domains at the intracellular face of the membrane, that form a central pore through the plasma membrane. Each of the four core domains may be encoded as a separate polypeptide or the domains can be fused in any one of a number of ways into multidomain polypeptides. In Bacteria and Archaebacteria, ABC transporters also include substrate binding proteins to bind substrate external to the cytoplasm and deliver it to the transporter.

Identifier: GO:0043190
Parent terms: is a ATPase dependent transmembrane transport complex; is a plasma membrane protein complex
Child terms with annotated genes: ATP-binding cassette (ABC) transporter complex, transmembrane substrate-binding subunit-containing (5); ATP-binding cassette (ABC) transporter complex, integrated substrate binding (2); ATP-binding cassette (ABC) transporter complex, substrate-binding subunit-containing (147); glycerol-3-phosphate-transporting ATPase complex (4); maltose transport complex (4); enzyme IIA-maltose transporter complex (4); cobalamin transport complex (3); BtuCD complex (2); methionine-importing ABC transporter complex (3); MsbA transporter complex (1); ProVWX complex (3)
Aspect: cellular component
Evidence codes: IBA biological aspect of ancestor; IC inferred by curator; IDA direct assay; IEA electronic annotation; IGI genetic interaction; IPI physical interaction; ISM sequence model; NAS non-traceable author statement; RCA reviewed computational analysis; TAS traceable author statement

Genes annotated directly (71):
- alsC (D-allose ABC transporter membrane subunit): part of, RCA PMID:9401019
- btuC (vitamin B12 ABC transporter membrane subunit): part of, IDA PMID:16331991
- btuD (vitamin B12 ABC transporter ATP binding subunit): part of, IDA PMID:16331991; IBA
- ccmA (cytochrome c maturation protein A): part of, NAS PMID:24044352
- ccmB (cytochrome c maturation protein B): part of, NAS PMID:24044352
- ccmC (cytochrome c maturation protein C): part of, NAS PMID:24044352
- ccmD (cytochrome c maturation protein D): part of, NAS PMID:24044352
- ccmE (periplasmic heme chaperone): part of, NAS PMID:24044352
- cydC (heme ABC transporter subunit CydC): part of, NAS PMID:7934832
- cydD (heme ABC transporter subunit CydD): part of, NAS PMID:7934832
- cysA (sulfate/thiosulfate ABC transporter ATP binding subunit): part of, IEA; RCA PMID:2188958
- cysU (sulfate/thiosulfate ABC transporter inner membrane subunit CysU): part of, RCA PMID:2188958
- cysW (sulfate/thiosulfate ABC transporter inner membrane subunit CysW): part of, RCA PMID:2188958
- ddpB (putative D,D-dipeptide ABC transporter membrane subunit DdpB): part of, RCA PMID:9751644
- ddpC (putative D,D-dipeptide ABC transporter membrane subunit DdpC): part of, RCA PMID:9751644
- ddpD (putative D,D-dipeptide ABC transporter ATP-binding subunit DdpD): part of, RCA PMID:9751644
- ddpF (putative D,D-dipeptide ABC transporter ATP-binding subunit DdpF): part of, RCA PMID:9751644
- fepC (ferric enterobactin ABC transporter ATP binding subunit): part of, RCA PMID:1838574
- fepD (ferric enterobactin ABC transporter membrane subunit FebD): part of, RCA PMID:1838574
- fetA (putative iron ABC exporter ATP-binding subunit FetA): part of, RCA PMID:24038693
- fetB (putative iron ABC exporter membrane subunit FetB): part of, RCA PMID:24038693
- fhuB (Fe(3(+)) hydroxamate ABC transporter membrane subunit): part of, TAS PMID:1830209
- fhuC (Fe(3(+)) hydroxamate ABC transporter ATP binding subunit): part of, TAS PMID:1830209
- gsiC (glutathione ABC transporter membrane subunit GsiC): part of, RCA PMID:16109926
- gsiD (glutathione ABC transporter membrane subunit GsiD): part of, RCA PMID:16109926
- hisM (lysine/arginine/ornithine ABC transporter/histidine ABC transporter, membrane subunit HisM): part of, IEA; RCA PMID:9593292
- hisP (lysine/arginine/ornithine ABC transporter/histidine ABC transporter, ATP binding subunit): part of, RCA PMID:9593292
- hisQ (lysine/arginine/ornithine ABC transporter/histidine ABC transporter, membrane subunit HisQ): part of, IEA; RCA PMID:9593292
- lolC (lipoprotein release complex - inner membrane subunit): part of, IPI PMID:17038124
- lolD (lipoprotein release complex - ATP binding subunit): part of, IPI PMID:17038124
- lolE (lipoprotein release complex - inner membrane subunit): part of, IPI PMID:17038124
- lptB (lipopolysaccharide transport system ATP binding protein LptB): part of, IDA PMID:19500581; IPI PMID:19500581; IEA
- lptF (lipopolysaccharide transport system protein LptF): part of, IDA PMID:19500581; IPI PMID:19500581; IEA; IBA
- lptG (lipopolysaccharide transport system protein LptG): part of, IDA PMID:19500581; IPI PMID:19500581; IEA; IBA
- malE (maltose ABC transporter periplasmic binding protein): part of, IGI with lamB, malF, malG, malK PMID:2155217
- malF (maltose ABC transporter membrane subunit MalF): part of, IDA PMID:2026607
- malG (maltose ABC transporter membrane subunit MalG): part of, IDA PMID:2026607
- malK (maltose ABC transporter ATP binding subunit): part of, IDA PMID:2026607; IEA
- modB (molybdate ABC transporter membrane subunit): part of, RCA PMID:8564363
- modC (molybdate ABC transporter ATP binding subunit): part of, RCA PMID:7665460; RCA PMID:8564363
- modF (ABC family protein ModF): part of, IBA
- msbA (ATP-binding lipopolysaccharide transport protein): part of, IDA PMID:18024585; RCA PMID:8809774
- potA (spermidine preferential ABC transporter ATP binding subunit): part of, TAS PMID:10585849; IEA
- potB (spermidine preferential ABC transporter membrane subunit PotB): part of, TAS PMID:10585849
- potC (spermidine preferential ABC transporter membrane subunit PotC): part of, TAS PMID:10585849
- potG (putrescine ABC transporter ATP binding subunit): part of, TAS PMID:11421274; IEA
- potH (putrescine ABC transporter membrane subunit PotH): part of, TAS PMID:11421274
- potI (putrescine ABC transporter membrane subunit PotI): part of, TAS PMID:11421274
- proV (glycine betaine ABC transporter ATP binding subunit ProV): part of, IBA; ISM PMID:2649479
- proW (glycine betaine ABC transporter membrane subunit ProW): part of, IBA; ISM PMID:2649479
- rbsA (ribose ABC transporter ATP binding subunit): part of, IDA PMID:25533465
- rbsC (ribose ABC transporter membrane subunit): part of, IDA PMID:25533465
- sapB (putrescine ABC exporter membrane subunit SapB): part of, RCA PMID:9593292
- sapC (putrescine ABC exporter membrane protein SapC): part of, RCA PMID:9593292
- sapD (putrescine ABC exporter ATP binding protein SapD): part of, RCA PMID:9593292
- sapF (putrescine ABC exporter ATP binding protein SapF): part of, RCA PMID:9593292
- tcyL (cystine ABC transporter membrane subunit): part of, IEA; RCA PMID:11421275
- tcyN (cystine ABC transporter ATP binding subunit): part of, RCA PMID:11421275
- thiP (thiamine ABC transporter membrane subunit): part of, RCA PMID:9535878
- thiQ (thiamine ABC transporter ATP binding subunit): part of, RCA PMID:9535878
- ugpC (sn-glycerol 3-phosphate ABC transporter ATP binding subunit): part of, IEA; IBA; RCA PMID:3062310
- xylH (xylose ABC transporter membrane subunit): part of, RCA PMID:8041620
- yhdZ (putative ABC transporter ATP-binding subunit YhdZ): part of, IC PMID:26546518
- yjfF (galactofuranose ABC transporter putative membrane subunit YjtF): part of, RCA PMID:9593292
- ynjC (putative ABC transporter membrane subunit YnjC): part of, IC PMID:26546518
- ynjD (putative ABC transporter ATP-binding protein YnjD): part of, IC PMID:26546518
- yojI (ABC transporter family protein/microcin J25 efflux protein): part of, IBA
- yphD (putative ABC transporter membrane subunit YphD): part of, IC PMID:26546518
- yphE (putative ABC transporter ATP-binding protein YphE): part of, IC PMID:26546518
- znuB (Zn(2(+)) ABC transporter membrane subunit): part of, IEA; RCA PMID:9680209
- znuC (Zn(2(+)) ABC transporter ATP binding subunit): part of, IBA; RCA PMID:9680209

Genes annotated directly: part of, IEA (27):
proX, ddpA, artQ, gltJ, mppA, pstS, artM, glnP, ygiS, phnD, afuC, ydcT, yhdX, sapA, yadH, nikA, gltK, gsiB, yejA, dppA, oppA, ybhR, mlaE, tauA, yhdY,
osmF, lsrB

Further genes annotated to more specific terms (91):
- tauB (taurine ABC transporter ATP binding subunit)
- nikB (Ni(2(+)) ABC transporter membrane subunit NikB)
- gltI (glutamate/aspartate ABC transporter periplasmic binding protein)
- araG (arabinose ABC transporter ATP binding subunit)
- lsrA (Autoinducer-2 ABC transporter ATP binding subunit)
- pstB (phosphate ABC transporter ATP binding subunit)
- fecC (ferric citrate ABC transporter membrane subunit FecC)
- livH (branched chain amino acid/phenylalanine ABC transporter membrane subunit LivH)
- ssuA (aliphatic sulfonate ABC transporter periplasmic binding protein)
- nikC (Ni(2(+)) ABC transporter membrane subunit NikC)
- cysP (thiosulfate/sulfate ABC transporter periplasmic binding protein CysP)
- potF (putrescine ABC transporter periplasmic binding protein)
- glnH (L-glutamine ABC transporter periplasmic binding protein)
- oppC (murein tripeptide ABC transporter/oligopeptide ABC transporter inner membrane subunit OppC)
- dppD (dipeptide ABC transporter ATP binding subunit DppD)
- ycjP (putative ABC transporter membrane subunit YcjP)
- fecD (ferric citrate ABC transporter membrane subunit FecD)
- metN (L-methionine/D-methionine ABC transporter ATP binding subunit)
- fecB (ferric citrate ABC transporter periplasmic binding protein)
- fhuD (Fe(3(+)) hydroxamate ABC transporter periplasmic binding protein)
- fepG (ferric enterobactin ABC transporter membrane subunit FepG)
- fecE (ferric citrate ABC transporter ATP binding subunit)
- fepB (ferric enterobactin ABC transporter periplasmic binding protein)
- livJ (branched chain amino acid/phenylalanine ABC transporter periplasmic binding protein)
- mglB (D-galactose/methyl-galactoside ABC transporter periplasmic binding protein)
- oppB (murein tripeptide ABC transporter/oligopeptide ABC transporter inner membrane subunit OppB)
- xylG (xylose ABC transporter ATP binding subunit)
- znuA (Zn(2(+)) ABC transporter periplasmic binding protein)
- ydcU (putative ABC transporter membrane subunit YdcU)
- yejF (oligopeptide ABC transporter ATP binding subunit YejF)
- ynjB (putative ABC transporter periplasmic binding protein YnjB)
- ugpA (sn-glycerol 3-phosphate ABC transporter membrane subunit UgpA)
- nikD (Ni(2(+)) ABC transporter ATP binding subunit NikD)
- ugpB (sn-glycerol 3-phosphate ABC transporter periplasmic binding protein)
- alsA (D-allose ABC transporter ATP binding subunit)
- livF (branched chain amino acid/phenylalanine ABC transporter ATP binding subunit LivF)
- ydcS (putative ABC transporter periplasmic binding protein/polyhydroxybutyrate synthase)
- araH (arabinose ABC transporter membrane subunit)
- oppF (murein tripeptide ABC transporter/oligopeptide ABC transporter ATP binding subunit OppF)
- araF (arabinose ABC transporter periplasmic binding protein)
- mglC (D-galactose/methyl-galactoside ABC transporter membrane subunit)
- yehW (glycine betaine ABC transporter membrane subunit YehW)
- lsrC (Autoinducer-2 ABC transporter membrane subunit LsrC)
- oppD (murein tripeptide ABC transporter/oligopeptide ABC transporter ATP binding subunit OppD)
- ycjN (putative ABC transporter periplasmic binding protein YcjN)
- livK (L-leucine/L-phenylalanine ABC transporter periplasmic binding protein)
- modA (molybdate ABC transporter periplasmic binding protein)
- ydcV (putative ABC transporter membrane subunit YdcV)
- dppF (dipeptide ABC transporter ATP binding subunit DppF)
- dppC (dipeptide ABC transporter membrane subunit DppC)
- metQ (L-methionine/D-methionine ABC transporter membrane anchored binding protein)
- glnQ (L-glutamine ABC transporter ATP binding subunit)
- ybhF (ABC exporter ATP binding subunit YbhF)
- metI (L-methionine/D-methionine ABC transporter membrane subunit)
- yehY (glycine betaine ABC transporter membrane subunit YehY)
- lsrD (Autoinducer-2 ABC transporter membrane subunit LsrD)
- xylF (xylose ABC transporter periplasmic binding protein)
- ytfR (galactofuranose ABC transporter putative ATP binding subunit)
- livG (branched chain amino acid/phenylalanine ABC transporter ATP binding subunit LivG)
- ytfT (galactofuranose ABC transporter putative membrane subunit YtfT)
- yehX (glycine betaine ABC transporter ATP binding subunit YehX)
- tauC (taurine ABC transporter membrane subunit)
- yphF (putative ABC transporter periplasmic binding protein YphF)
- btuF (vitamin B12 ABC transporter periplasmic binding protein)
- gsiA (glutathione ABC transporter ATP binding subunit GsiA)
- argT (lysine/arginine/ornithine ABC transporter periplasmic binding protein)
- livM (branched chain amino acid/phenylalanine ABC transporter membrane subunit LivM)
- hisJ (histidine ABC transporter periplasmic binding protein)
- thiB (thiamine ABC transporter periplasmic binding protein)
- tcyJ (cystine ABC transporter periplasmic binding protein)
- dppB (dipeptide ABC transporter membrane subunit DppB)
- crr (Enzyme IIA(Glc))
- artP (L-arginine ABC transporter ATP binding subunit)
- nikE (Ni(2(+)) ABC transporter ATP binding subunit NikE)
- artJ (L-arginine ABC transporter periplasmic binding protein)
- ytfQ (galactofuranose ABC transporter periplasmic binding protein)
- yejE (putative oligopeptide ABC transporter membrane subunit YejE)
- ugpE (sn-glycerol 3-phosphate ABC transporter membrane subunit UgpE)
- gltL (glutamate/aspartate ABC transporter ATP binding subunit)
- pstA (phosphate ABC transporter membrane subunit PstA)
- ybhS (ABC exporter membrane subunit YbhS)
- pstC (phosphate ABC transporter membrane subunit PstC)
- ssuB (aliphatic sulfonate ABC transporter ATP binding subunit)
- yejB (putative oligopeptide ABC transporter membrane subunit YejB)
- ycjO (putative ABC transporter membrane subunit YcjO)
- alsB (D-allose ABC transporter periplasmic binding protein)
- artI (putative ABC transporter periplasmic binding protein ArtI)
- rbsB (ribose ABC transporter periplasmic binding protein)
- mglA (D-galactose/methyl-galactoside ABC transporter ATP binding subunit)
- ssuC (aliphatic sulfonate ABC transporter membrane subunit)
- sbp (sulfate/thiosulfate ABC transporter periplasmic binding protein Sbp)
